presumptive mesoderm
Danio rerio, FishEnrichr library Phenotype GeneRIF Predicted zscore

Set type: genes predicted for the term from their co-expression with genes already linked to it

Genes (56):
ajuba, arf1, boc, ccdc80, cdk2, cemip2, col1a1a, col1a1b, col4a5, col4a6, creb3l2, ctnna1, dlx5a, entpd5a, epcam, ephb4b, fgf3, fgfr1a, foxc1b, fzd7a, fzd7b, gli2b, gpc4, hapln1a, id1,
ihhb, lamb1a, mmp14a, myh9a, ncaph, net1, nog1, pard6gb, pcdh18b, plod1a, rasl11b, ror2, sae1, sdc2, sec31a, selenoh, sema3d, serpinh1b, shhb, smarca4a, smo, sparc, ssrp1a, sulf1, tp63,
vangl2, wls, wnt5b, yap1, ybx1, znf503
